Organism: Bos taurus
Source: Gene Ontology annotations
Aspect: biological process
Evidence codes: IEA electronic annotation

Genes annotated directly (2):
- CLDN1 (claudin 1): involved in, IEA
- CLDN3 (claudin 3): involved in, IEA

Further genes annotated to more specific terms (31):
- DLG2 (discs large MAGUK scaffold protein 2)
- DSC1 (desmocollin 1)
- PLXNA4 (plexin A4)
- C1QL3 (complement C1q like 3)
- CSF1R (colony stimulating factor 1 receptor)
- F2R (coagulation factor II thrombin receptor)
- PRTN3 (proteinase 3)
- PRICKLE1 (prickle planar cell polarity protein 1)
- RIMS1 (regulating synaptic membrane exocytosis 1)
- DSP (desmoplakin)
- RAPSN (receptor associated protein of the synapse)
- KIRREL1 (kirre like nephrin family adhesion molecule 1)
- BSN (bassoon presynaptic cytomatrix protein)
- CBLN1 (cerebellin 1 precursor)
- RAB3A (RAB3A, member RAS oncogene family)
- PCLO (piccolo presynaptic cytomatrix protein)
- C1QL4 (complement C1q like 4)
- C1QL1 (complement C1q like 1)
- GRN (granulin precursor)
- CNTNAP1 (contactin associated protein 1)
- MPP2 (MAGUK p55 scaffold protein 2)
- CD177 (CD177 molecule)
- CSMD2 (CUB and Sushi multiple domains 2)
- INAVA (innate immunity activator)
- F2RL1 (F2R like trypsin receptor 1)
- ERC2 (ELKS/RAB6-interacting/CAST family member 2)
- SHANK1 (SH3 and multiple ankyrin repeat domains 1)
- C1QL2 (complement C1q like 2)
- CBLN3 (cerebellin 3 precursor)
- PLEKHA7 (pleckstrin homology domain containing A7)
- SYNGAP1 (synaptic Ras GTPase activating protein 1)

GO term: cell junction maintenance
The organization process that preserves a cell junction in a stable functional or structural state. A cell junction is a specialized region of connection between two cells or between a cell and the extracellular matrix.
Identifier: GO:0034331
Parent terms: is a cell junction organization; is a cellular component maintenance
Child terms with annotated genes: cell-cell junction maintenance (12); maintenance of synapse structure (20)
